# abnormal third ventricle morphology

Organism: Mus musculus (genes given as human orthologs)
Source: Harmonizome dataset MPO Gene-Phenotype Associations
Set type: phenotype
Association: gene-phenotype associations from phenotyping studies of knockout mice
Measurement: association by various assays depending on phenotype

any structural anomaly of the narrow cleft inferior to the corpus callosum, within the diencephalon, between the paired thalami; its floor is formed by the hypothalamus, its anterior wall by the lamina terminalis, and its roof by ependyma; it communicates with the fourth ventricle by the cerebral aqueduct, and with the lateral ventricles by the interventricular foramina (Mammalian Phenotype Ontology, MP_0000826)

Genes (57):
- MAP1B (microtubule associated protein 1B)
- ZIC5 (Zic family zinc finger 5)
- SOX2 (SRY-box transcription factor 2)
- DLG5 (discs large MAGUK scaffold protein 5)
- NEK1 (NIMA related kinase 1)
- FOXC1 (forkhead box C1)
- ARX (aristaless related homeobox)
- SOX3 (SRY-box transcription factor 3)
- SPAG6 (sperm associated antigen 6)
- BBS2 (Bardet-Biedl syndrome 2)
- DPCD (deleted in primary ciliary dyskinesia homolog (mouse))
- ULK4 (unc-51 like kinase 4)
- ATXN1L (ataxin 1 like)
- MKKS (MKKS centrosomal shuttling protein)
- BBS1 (Bardet-Biedl syndrome 1)
- SCRIB (scribble planar cell polarity protein)
- MSX1 (msh homeobox 1)
- MYH10 (myosin heavy chain 10)
- CASP9 (caspase 9)
- CHD7 (chromodomain helicase DNA binding protein 7)
- OTX2 (orthodenticle homeobox 2)
- PFDN5 (prefoldin subunit 5)
- E2F5 (E2F transcription factor 5)
- MBOAT7 (membrane bound acylglycerophosphatidylinositol O-acyltransferase MBOAT7)
- CELSR2 (cadherin EGF LAG seven-pass G-type receptor 2)
- EMX2 (empty spiracles homeobox 2)
- NCOR1 (nuclear receptor corepressor 1)
- NME7 (NME/NM23 family member 7)
- HTT (huntingtin)
- OTX1 (orthodenticle homeobox 1)
- ATP1B2 (ATPase Na+/K+ transporting subunit beta 2)
- PSEN1 (presenilin 1)
- SLX4 (SLX4 structure-specific endonuclease subunit)
- NFIX (nuclear factor I X)
- BBS4 (Bardet-Biedl syndrome 4)
- RB1 (RB transcriptional corepressor 1)
- OPHN1 (oligophrenin 1)
- ARNT2 (aryl hydrocarbon receptor nuclear translocator 2)
- ARHGAP35 (Rho GTPase activating protein 35)
- NPAS3 (neuronal PAS domain protein 3)
- USP18 (ubiquitin specific peptidase 18)
- OTP (orthopedia homeobox)
- NCOA6 (nuclear receptor coactivator 6)
- COL18A1 (collagen type XVIII alpha 1 chain)
- VANGL2 (VANGL planar cell polarity protein 2)
- APAF1 (apoptotic peptidase activating factor 1)
- NFIA (nuclear factor I A)
- SMARCC1 (SWI/SNF related BAF chromatin remodeling complex subunit C1)
- HSF2 (heat shock transcription factor 2)
- RND3 (Rho family GTPase 3)
- DHCR7 (7-dehydrocholesterol reductase)
- UCHL5 (ubiquitin C-terminal hydrolase L5)
- NAPA (NSF attachment protein alpha)
- FZD3 (frizzled class receptor 3)
- PKD1 (polycystin 1, transient receptor potential channel interacting)
- SLC17A6 (solute carrier family 17 member 6)
- HSF1 (heat shock transcription factor 1)

Link: http://www.informatics.jax.org/searches/Phat.cgi?id=MP:0000826
